Structure: ventral mesenchymal pad of male
Species: Mus musculus
Database: Alliance of Genome Resources curated wild-type expression
Description: The ventral mesenchymal pad of male (TS:24-TS:27). Three distinct clusters of condensed mesenchyme, centred on the midline of the pelvic urethra develop in the mesenchymal layer of the pelvic urethra of male and can be seen from TS:24 to birth (TS:27). Subdivided into anterior mesenchymal pad of pelvic urethra, dorsal mesenchymal pad of pelvic urethra and ventral mesenchymal pad of pelvic urethra of male. The mesenchymal pads are located where the prostate buds develop in males and are thought to play a role in prostate differentiation. Female mesenchymal pads are smaller and more elongated than those in the male. The pads are visible in haematoxylin and eosin stained tissue and are marked by certain genes; all 3 pads are marked at E17 by Fgf10 mRNA (also present in non-mesenchymal pad mesenchyme) and Scmh1 mRNA specifically marks the ventral mesenchymal pad of pelvic urethra of male/female.
Identifier: EMAPA:36130
Parent terms: part of mesenchymal pad of pelvic urethra of male
Aspect: anatomical structure

Genes expressed here (6):
- Fgf10 (fibroblast growth factor 10): (TS25, RNA in situ) PMID:21905163
- Rspo1 (R-spondin 1): (TS25, RNA in situ) PMID:21936019
- Rspo3 (R-spondin 3): (TS25, RNA in situ) PMID:21936019
- Scmh1 (Scm polycomb group homolog 1): (TS25, RNA in situ) PMID:21905163
- Wnt11 (WNT family member 11): (TS25, RNA in situ) PMID:21936019
- Wnt5b (WNT family member 5B): (TS25, RNA in situ) PMID:21936019
